Organism: Aspergillus nidulans FGSC A4
Source: Gene Ontology annotations
Aspect: cellular component
Evidence codes: IBA biological aspect of ancestor; IEA electronic annotation

Genes annotated directly (2):
- ANIA_03668 (putative PHD finger domain protein): part of, IBA
- ANIA_05643 (putative SNF2 family helicase/ATPase): part of, IEA

Further genes annotated to more specific terms (1):
- cbfA (putative CBF/NF-Y family transcription factor)

GO term: ISWI-type complex
Any nuclear protein complex that contains an ATPase subunit of the imitation switch (ISWI) family. ISWI ATPases are involved in assembling chromatin and in sliding and spacing nucleosomes to regulate transcription of nuclear RNA polymerases I, II, and III and also DNA replication, recombination and repair.
Identifier: GO:0031010
Parent terms: is a SWI/SNF superfamily-type complex
Child terms with annotated genes: CHRAC (1); RSF complex (1)
